Organism: Aspergillus nidulans FGSC A4
Source: Gene Ontology annotations
Aspect: biological process
Evidence codes: IBA biological aspect of ancestor

Genes annotated directly (1):
- ANIA_07435 (uracil-DNA glycosylase): involved in, IBA

GO term: base-excision repair, AP site formation via deaminated base removal
A base-excision repair, AP site formation process occurring via excision of a deaminated base.
Identifier: GO:0097510
Parent terms: is a base-excision repair, AP site formation
